proteasome degradation pathway involving cullin-dependent ubiquitin ligases
Homo sapiens, Rat Genome Database Pathway Ontology annotations

A proteasome degradation pathway mediated by cullins. Cullins are components of E3 ligase complexes and substrates for Nedd8 - a ubiquitin-like molecule. Neddylation is thought to modulate the activity of cullins.

Identifier: PW:0000415
Parent terms: is a ubiquitin/proteasome degradation pathway
Evidence codes: IDA direct assay; IMP mutant phenotype; ISO sequence orthology; ISS sequence or structural similarity; TAS traceable author statement

Genes annotated directly (11):
- CUL1 (cullin 1): TAS PMID:10772955
- UBA3 (ubiquitin like modifier activating enzyme 3): ISO PMID:11818503
- UBE2M (ubiquitin conjugating enzyme E2 M): TAS PMID:15694336
- CUL2 (cullin 2): IMP PMID:11818338
- NEDD8 (NEDD8 ubiquitin like modifier): TAS PMID:15180522
- NAE1 (NEDD8 activating enzyme E1 subunit 1): IDA PMID:9694792
- CUL5 (cullin 5): ISS PMID:12821186
- VHL (von Hippel-Lindau tumor suppressor): IMP PMID:15601820
- CUL7 (cullin 7): TAS PMID:12481031
- RBX1 (ring-box 1): ISS PMID:15021886
- CUL3 (cullin 3): IMP PMID:15601839
